# monoterpene metabolic process

Organism: Arabidopsis thaliana
Source: Gene Ontology annotations
Aspect: biological process
Evidence codes: IMP mutant phenotype

The chemical reactions and pathways involving monoterpenes, terpenes with a C10 structure.

Genes annotated directly (1):
- CYP706A3 (cytochrome P450, family 706, subfamily A, polypeptide 3): acts upstream of or within, IMP PMID:31628167

Further genes annotated to more specific terms (4):
- AT3G25810 (Terpenoid cyclases/Protein prenyltransferases superfamily protein)
- GGPS1 (geranylgeranyl pyrophosphate synthase 1)
- GGR (geranylgeranyl reductase)
- TPS14 (terpene synthase 14)

Identifier: GO:0043692
Synonyms: monoterpene metabolism
Parent terms: is a terpene metabolic process
Child terms with annotated genes: monoterpene biosynthetic process (4)
